descending trigeminal root
Danio rerio, Alliance of Genome Resources curated wild-type expression

The bundle of the sensory root of the trigeminal nerve that descends in the medulla oblongata providing somatosensory input to the nucleus of the descending trigeminal root and to the medial funicular nucleus.

Identifier: ZFA:0000192
Synonyms: radix descendens nervi trigemini
Parent terms: is a anatomical entity; is a cranial nerve root; part of medulla oblongata
Aspect: zebrafish anatomy

Genes expressed here (3):
- adra2a (adrenoceptor alpha 2A): (Adult, immunohistochemistry) PMID:18300261
- stau1 (staufen double-stranded RNA binding protein 1): (Adult, RNA in situ) PMID:15567725
- tac1 (tachykinin precursor 1): (Adult, RNA in situ) PMID:22430310
